GO term: lipoprotein particle receptor activity
Species: Sus scrofa
Database: Gene Ontology annotations
Description: Combining with a lipoprotein particle and delivering the lipoprotein particle into the cell via endocytosis. A lipoprotein particle, also known as a lipoprotein, is a clathrate complex consisting of a lipid enwrapped in a protein host without covalent binding in such a way that the complex has a hydrophilic outer surface consisting of all the protein and the polar ends of any phospholipids.
Identifier: GO:0030228
Synonyms: lipoprotein receptor activity
Parent terms: is a cargo receptor activity
Child terms with annotated genes: low-density lipoprotein particle receptor activity (9); very-low-density lipoprotein particle receptor activity (2); high-density lipoprotein particle receptor activity (2)
Aspect: molecular function
Evidence codes: IEA electronic annotation

Genes annotated directly (1):
- APOBR (apolipoprotein B receptor): enables, IEA

Further genes annotated to more specific terms (12):
STAB2, LOC100511343, LRP6, VLDLR, ILDR1, LRP10, CXCL16, OLR1, STAB1, LRP8, LDLR, SCARB1
